GO term: ferric iron binding
Species: Escherichia coli K-12
Database: Gene Ontology annotations
Description: Binding to a ferric iron ion, Fe(III).
Identifier: GO:0008199
Parent terms: is a iron ion binding
Aspect: molecular function
Evidence codes: IBA biological aspect of ancestor; IDA direct assay; IEA electronic annotation; NAS non-traceable author statement

Genes annotated directly (6):
- dps (DNA protection during starvation protein): enables, IDA PMID:12163499; IEA
- cyaY (frataxin CyaY): enables, IDA PMID:15276847; IDA PMID:16603772; IEA; IBA
- bfr (bacterioferritin): enables, IEA
- ftnB (putative ferritin-like protein): enables, IEA; IBA
- ftnA (ferritin iron storage protein): enables, IDA PMID:8281950; IEA; IBA
- fdhE (formate dehydrogenase formation protein): enables, IDA PMID:18716757; IBA

Complexes and other annotated entities (9):
- Ferric-catecholate outer membrane transporter complex: enables, NAS PMID:2139424
- Ferric-citrate ABC transporter complex: enables, NAS PMID:2651410
- Ferric-citrate outer membrane transporter complex: enables, NAS PMID:12618451
- Ferric-coprogen outer membrane transporter complex: enables, NAS PMID:2162465
- Ferric-enterobactin ABC transporter complex: enables, NAS PMID:10986237
- Ferric-enterobactin outer membrane transporter complex: enables, NAS PMID:10383757
- Ferric-hydroxamate ABC transporter complex: enables, NAS PMID:1551849
- Ferrichrome outer membrane transporter complex: enables, NAS PMID:9353297
- fiu outer membrane transporter complex: enables, NAS PMID:12746439
